Relations of Homo sapiens PLXNC1 in curated interaction databases, through Pathway Commons

PLXNC1 interacts with CEMP1 (BioGRID) [PMID 33961781]; FAM163B (BioGRID) [PMID 33961781]; FBXO2 (BioGRID) [PMID 33961781]; GDF11 (BioGRID) [PMID 33961781]; HLA-DPA1 (BioGRID) [PMID 33961781]; HSPA5 (BioGRID) [PMID 33961781]; ILF3 (BioGRID) [PMID 22751105]; KRAS (BioGRID) [PMID 30639242]; LHX3 (BioGRID) [PMID 33961781]; MANEA (BioGRID) [PMID 33961781]; MAPT (IntAct) [PMID 35063084]; PDC (BioGRID) [PMID 33961781]; POTEF (BioGRID) [PMID 33961781]; SEMA7A (IntAct/HPRD) [PMID 10520995, 20727575]; TMEM205 (BioGRID) [PMID 33961781].
PLXNC1 is in a complex with SEMA7A (CORUM) [PMID 10520995].